Organism: Mus musculus
Source: TFLink, small-scale evidence

Targets (1):
- Cyp24a1 (cytochrome P450, family 24, subfamily a, polypeptide 1): inferred by curator [TRRUST]; PMID 23426901, 29087512

Transcription factor: Taf12 (TATA-box binding protein associated factor 12)
